(R,S)-4-hydroxy-2-oxoglutarate aldolase activity
Gallus gallus, Gene Ontology annotations

Catalysis of the reaction: 4-hydroxy-2-oxoglutarate = pyruvate + glyoxylate. Can act on both the (4R) and the (4S) enantiomers of 4-hydroxy-2-oxoglutarate.

Identifier: GO:0008700
Synonyms: 2-keto-4-hydroxyglutarate aldolase activity
Parent terms: is a oxo-acid-lyase activity
Aspect: molecular function
Evidence codes: IBA biological aspect of ancestor; IEA electronic annotation

Genes annotated directly (1):
- HOGA1 (4-hydroxy-2-oxoglutarate aldolase 1): enables, IEA; IBA
